luteinizing hormone signaling pathway
Gallus gallus, Gene Ontology annotations

A G protein-coupled receptor signaling pathway initiated by luteinizing hormone binding to its receptor on the surface of a target cell, and ending with the regulation of a downstream cellular process.

Identifier: GO:0042700
Synonyms: luteinizing hormone signalling pathway
Parent terms: is a G protein-coupled receptor signaling pathway
Aspect: biological process
Evidence codes: IBA biological aspect of ancestor; IDA direct assay; IEA electronic annotation

Genes annotated directly (1):
- LHCGR (luteinizing hormone/choriogonadotropin receptor): involved in, IDA PMID:9545511; IBA; IEA
